Organism: Homo sapiens
Source: ChEA3 tissue library, urinary
Content: genes co-expressed with the factor in samples of this tissue

Co-expressed genes (300):
ALG10, ZNF525, CASP8AP2, ZNF816, LDHAL6FP, GRM3, ARK2N, ZNF322, ZNF518A, MTERF1, ZNF614, ZNF761, PARG, ULK4P3, ZNF304, ZNF57, MFAP3, ZNF550, ZRANB1, TAOK1, ZNF137P, MISFA, LRRC37A17P, HNRNPA1P45, CTD-2116N17.1,
OR2C3, ZNF813, PALB2, ZNF23, C3orf38, RP11-15H20.8, CSNK1G1, IQCH, BMS1P2, ELOA, LA16C-306E5.2, PARGP1, NBPF3, ZNF337, MRPL35P3, BEND3P3, BMS1P21, TAS2R12P, GLUD1P3, TSSK2, LRRC8B, KLHL42, RP11-113D6.10, CERS6, ZSCAN32,
SVIL2P, NBPF1, KLRA1P, BMS1P4, ULK4P2, ZNF267, SMG1P6, CIBAR1, TDH, ZFP90, RP11-27I1.4, RAB40A, RP1-152L7.5, ZNF468, RP11-55J15.2, GS1-114I9.3, ZBTB32, BMS1P3, SLC30A5, FAM91A1, ZNF718, ADAM20P1, RP11-618P13.1, MRPS31P4, YTHDF3,
GUCY2C, RP11-697N18.3, ZNF573, ADAM21, Z97634.3, AC092835.2, ZNF512, AF011889.5, RP11-1277A3.2, SMURF2P1, OR7E12P, ZNF805, CHRNB2, ZNF705EP, WRN, PFN1P4, PGGT1B, NKAPP1, RP11-458D21.5, CTC-295J13.3, STRIP1, ANKRD18EP, AC243587.1, HMGN2P5, CTD-2313N18.7,
RP11-508N22.9, RP11-77K12.5, CC2D2B, CCDC192, AC093724.2, RPSAP41, H3P4, RIOX1, RRN3P2, OR52H2P, KNOP1P4, RP11-295P9.13, GAPDHS, RP11-402G3.5, RP11-1223D19.2, BMS1P7, RP1-302G2.5, RP11-43F13.1, RP11-98L12.2, LGALS9DP, SPTLC1P1, DEFB109D, PPP1R2P1, ZNF596, ENPP7P1,
PFN1P8, RSU1P3, TRGV2, RP11-236F9.2, PARP4P3, RP11-382B18.5, AC023908.1, ALX3, SIGLEC22P, RP11-403I13.9, AC016582.2, RP4-614O4.11, PFN1P3, RP11-402G3.3, TBC1D26, DEFB109B, AP002884.2, RP11-303G3.6, RP11-343C2.9, PFN1P6, ANTXRLP1, AC005779.2, RP11-145E5.5, BMS1, TRGV1,
GPR79P, SUGT1P1, AC130709.1, TSSK1B, TIRAP, IFNWP19, AC055876.1, MIPEPP3, ABCB4, FAM187B2P, TSTD3P, CTD-2285G11.1, XX-FW81066F1.2, RP11-505K9.4, IDSP1, RP11-506K19.1, DUXAP8, ZNF705A, ANOS2P, RPL23AP53, AGAP10P, RP11-369J21.13, RP11-146B14.1, TMEM260, TEX12,
HCG27, RP5-937E21.8, PKD1L3, RP11-407P15.1, ERCC8, FAM238A, RP11-403P17.5, RP11-472I20.5, RP11-474N8.9, HMGN2P35, AC007875.2, RP11-23J9.7, PPP1R2, RP11-266K4.1, AC131097.4, PGBD4P3, RFPL1, PTCHD3P1, PHF24, CSNK2A1, KCTD21, TEX21P, WASHC2FP, RP11-495P10.10, MYOT,
RP11-193F5.4, CCDC150P1, RCL1, ULK4P1, RP11-763B22.3, RP11-885B4.2, RP11-586K12.13, RP11-274B21.13, HAPSTR1, ZNF790, HSFY2, RP11-404P21.9, CTXN2, RP1-37E16.12, GHRL, OR5BK1P, ZC3H12B, ZNF883, ZNF778, AC018804.6, RP11-23J9.6, RP11-84A14.6, CEP164P1, STARD5, RP11-123K3.4,
HMGN2P28, INHCAP, DEFB109A, FAM184B, HCG22, IFITM4P, SPDYE1, TPTE2P3, TRBV27, UHRF2P1, RP11-81A22.5, CYP4F29P, RP11-403F21.4, RP11-50E11.2, FAM86FP, RP11-69H7.2, RP11-1221G12.2, SYNJ2BP-COX16, RP13-33H18.1, RP11-815J4.6, RP11-12A20.11, GLUD1P2, ARSLP1, PRSS51, HLA-J,
LRRC37A6P, SPDYE18, GOLGA8M, ZKSCAN2, RP11-244K5.6, RP3-465N24.5, RP11-727A23.8, RPL23AP34, RP11-58C22.1, OR52V1P, EIF2AK3, MICE, OR2A1, LRRC37BP1, RP5-1173I20.1, BLID, RP11-96L14.7, FAM86HP, AC007272.3, RP11-529I21.2, GNPNAT1, TRGV3, PDXDC1, C3orf80, RP11-848G14.2,
CTD-2012J19.1, RP11-119D9.4, RP11-73B2.6, OR5AH1P, RPL23AP51, SRP54-AS1, CR848007.2, UBXN8, RP11-252A24.2, RNASE3, RPS10P2, MBL3P, AC213203.1, ZNF28, VDAC1P8, RP11-453E17.3, CH17-13I23.3, FAM90A2P, ZNF699, NDUFV2P1, BTNL10P, KDM4A, AC090958.5, RP11-340E6.1, RP4-777O23.3

Transcription factor: ZNF845 (zinc finger protein 845)
